microRNA set: amide catabolic process (GO:0043605)
Species: Mus musculus
Database: miEAA, GO Annotations indirect mature

microRNAs (9):
mmu-miR-692, mmu-miR-292a-5p, mmu-miR-188-3p, mmu-miR-207, mmu-miR-1894-5p, mmu-miR-290a-5p, mmu-miR-3057-3p, mmu-miR-324-3p, mmu-miR-712-5p
